Curated Gene Ontology annotations of one organism
Evidence codes: IMP mutant phenotype; ISS sequence or structural similarity

(2E,6E)-farnesyl diphosphate synthase activity (molecular function, GO:0004337)
- PGT-1 (4-hydroxybenzoate geranyltransferase 1): enables, IMP PMID:19392660

phenylalanine ammonia-lyase activity (molecular function, GO:0045548)
- O49835 (Phenylalanine ammonia-lyase 1): enables, ISS
- O49836 (Phenylalanine ammonia-lyase 2): enables, ISS

Organism: Lithospermum erythrorhizon
